HTRA3 (Homo sapiens): relations recorded in curated interaction databases

HTRA3 interacts with ACTB (IntAct) [PMID 29477555]; CCL4 (BioGRID) [PMID 33961781]; CCL4L1 (BioGRID) [PMID 33961781]; CCL4L2 (BioGRID) [PMID 33961781]; CIT (BioGRID) [PMID 31586073]; CLPB (IntAct) [PMID 26110759, 28642151, 31470122, 31899476]; DEFA5 (BioGRID) [PMID 33961781]; DNAJA1 (IntAct) [PMID 29477555]; DNAJA3 (IntAct) [PMID 29477555]; EIF4A3 (IntAct) [PMID 29477555]; ENO1 (IntAct) [PMID 29477555]; EPDR1 (BioGRID) [PMID 33961781]; HEXIM1 (BioGRID) [PMID 29845934]; HNRNPF (IntAct) [PMID 29477555]; HSPA6 (IntAct) [PMID 29477555]; HTRA4 (IntAct) [PMID 25002585]; MAEA (BioGRID) [PMID 33961781]; MCCC1 (BioGRID) [PMID 33961781]; MRPS17 (IntAct) [PMID 29477555]; MRPS6 (IntAct) [PMID 29477555]; PCNA (IntAct) [PMID 29477555]; PRDX1 (IntAct) [PMID 29477555]; ROCK1 (BioGRID) [PMID 33961781]; ROCK2 (BioGRID) [PMID 33961781]; RPL22 (IntAct) [PMID 29477555].
HTRA3 interacts with RUVBL1 (IntAct) [PMID 29477555]; SCGB2A2 (BioGRID) [PMID 33961781]; SERPINB1 (BioGRID) [PMID 33961781]; SH2D3A (BioGRID) [PMID 33961781]; SPCS3 (BioGRID) [PMID 33961781]; TCP1 (IntAct) [PMID 29477555]; TMEM25 (IntAct/BioGRID) [PMID 26186194, 28514442, 33961781]; TNFSF8 (BioGRID) [PMID 33961781]; TUBB (IntAct) [PMID 29477555]; VIM (IntAct) [PMID 29477555]; XIAP (IntAct/BioGRID) [PMID 28642151, 31260151, 31470122].